glutamate receptor signaling pathway
Canis lupus familiaris, Gene Ontology annotations

The series of molecular signals initiated by the binding of glutamate to its receptor on the surface of a target cell, and ending with the regulation of a downstream cellular process, e.g. transcription.

Identifier: GO:0007215
Synonyms: glutamate signaling pathway; glutamate signalling pathway
Parent terms: is a cell surface receptor signaling pathway
Child terms with annotated genes: G protein-coupled glutamate receptor signaling pathway (13); ionotropic glutamate receptor signaling pathway (17)
Aspect: biological process
Evidence codes: IBA biological aspect of ancestor; IEA electronic annotation

Genes annotated directly (1):
- GNAQ (G protein subunit alpha q): involved in, IBA; IEA

Genes annotated directly: involved in, IEA (4):
- GRIK2 (glutamate ionotropic receptor kainate type subunit 2)
- GRIK3 (glutamate ionotropic receptor kainate type subunit 3)
- GRIN2A (glutamate ionotropic receptor NMDA type subunit 2A)
- SLC1A1 (solute carrier family 1 member 1)

Further genes annotated to more specific terms (26):
GRIA1, HOMER3, GRIN1, TRPM1, GRM5, HOMER1, GRM1, GRM7, GRM4, GRM8, NLGN1, GRIN2C, HOMER2, GRIK5, GRIN2B, GRID2, GRIA3, GRM6, ADRB2, GRM2, GRID1, GRIN2D, GRM3, GRIN3B, GRIA2,
GRIN3A
